Transcription factor: SRF (serum response factor)
Species: Homo sapiens
Database: ChEA3, GTEx co-expression library
Content: the 300 genes whose expression follows the factor's most closely across GTEx samples

Co-expressed genes (299):
ILK, TGFB1I1, PPP1R12B, KCNMB1, SLMAP, MSRB3, PGM5, JPH2, SMTN, VCL, PALLD, KANK2, CNN1, LIMS2, TEAD3, PDLIM7, CACNA1C, MYOCD, MYLK, ACTN1, BAG2, TPM1, RBPMS, MRGPRF, MYL9,
SYNM, PPP1R12A, KCNQ4, SORBS1, LPP, CALD1, MYH11, DAPK3, LMOD1, DHX35, PDZRN3, NIBAN1, SCMH1, TBC1D1, FBXL22, MYL6, SPEG, DMPK, SPOP, FERMT2, CSRP1, TSPAN2, TLN1, PCSK7, METTL24,
RAP1A, BMPR1A, RBPMS2, TTC23, KCNMA1, TES, DPYSL3, SELENOM, PARVA, RASSF3, PLEKHO1, HAND2, TPM2, WWTR1, PRDM11, CACNA1H, ACTG2, PDE5A, PRUNE2, MYADM, RRAS, DES, RAB23, ATP2B4, SVIL,
CSPG4, SETD1B, ITGA1, HACD1, ALDH1B1, SYNPO2, PKIG, IRAG1, RNF216-IT1, HSPB8, ROR2, SYDE2, CTF1, CCDC102A, EML1, DNAJB5, MAF1, MXRA7, ARHGAP10, GPC4, EHBP1L1, WDR1, LRRFIP1, EOGT, GJC1,
FLNA, KLHL23, FOXP1, PPP1CB, INAFM2, STON1, TEAD2, MOB2, EMILIN1, PPP1R12C, MBNL1-AS1, ANTXR2, S1PR3, ARHGEF25, CORO1C, TNS1, ANGPTL1, MARVELD1, INPP5A, CCDC107, TOR1AIP1, ITGA7, LINC01278, NT5DC3, HAND2-AS1,
ABL1, DCHS1, MAP3K20, PDE3A, IGSF9B, HS1BP3, SYDE1, TACR2, TNRC18, CCDC69, OPN1SW, MRGPRF-AS1, MAFK, GUCY1A1, NTN1, TNFSF12, BTC, FOXF2, DORIP1, SMC2-DT, KLHL42, FAM20B, ADAMTSL3, FOXP2, DIP2C,
FOXF1, NR1H2, ENAH, ADH5, RAMP1, PTGFRN, PCDH7, USP3-AS1, RASL12, NRP2, TSPAN18, DENND2B, SEMA3A, FENDRR, ADARB1, COL4A2, BCL7B, CBY1, CUEDC1, HSPG2, TMEM252, DIXDC1, RNF150, MAMDC2, NEXN,
CHMP3, VEZF1, RRP8, AOPEP, FBXO30, TUBB6, KCTD10, CC2D2A, PDZRN4, DUSP3, HOXB2, PRICKLE2, UNC45A, TAGLN, RTL8B, TRMT61A, EPHA7, LDLRAD2, PLA2G2C, SETBP1, CCDC9B, FZD7, PDLIM4, DSTN, SERTAD4-AS1,
SSC5D, CPXM2, ANKS1A, ADAMTS9-AS1, LBR, CZIB, STK38L, GPR20, ADCY5, ACOT9, ESYT2, PPP1R14A, AFAP1, PTGIS, CAVIN1, RNF216, MANBAL, FILIP1L, PYGB, SH3BGRL, PBX1, RTL3, NME4, HOXA2, LZTS2,
MUS81, COL4A6, FHL1, HOXA3, OSTM1, HOXB4, CLIC4, MRGPRD, SLC12A4, CACNB2, DVL3, CRTC3, FBXL12, ARHGEF17, COL4A5, ACTA2-AS1, STON1-GTF2A1L, RSU1, SEC23A, ANO6, ZEB1, MBNL1, SIX5, MEIS1, UBE2Q2,
HOXA4, ITGA9, CAPZA2, TMEM9B, CTPS1, ZNF71, C1QTNF7, ACTA2, TPCN2, SAE1, BCL9, KIF7, FILIP1, SOD3, DIP2C-AS1, MAPRE1, TRIOBP, TCF7L1, MED22, CHRM2, PHLDB2, ZNF219, DACT3, GTF2A1L, ITGA5,
SLC29A1, TMEM109, GPR161, TMEM200B, HIF3A, ROCK1, DMWD, PACERR, GEM, ARMC9, AOC3, THOC5, JMJD8, CAMK2G, POPDC1, ZNF639, HOXB3, QRFP, KATNAL1, NKX6-1, SACK1D, GPR21, SGCD, RAB34
